epithelial cell development variant
Caenorhabditis elegans, WormBase phenotype annotations

Any variation in the progression of an epithelial cell over time, from initial commitment of the cell to a specific fate, to the fully functional differentiated cell compared to control.

Identifier: WBPhenotype:0000811
Parent terms: is a cell development variant

Genes whose perturbation gives this phenotype (3):
- egl-18 (Putative transcription factor egl-18): (RNAi) WBPaper00004833
- hbl-1 (C2H2-type domain-containing protein;Hunchback-like protein): (RNAi) WBPaper00005908
- mlt-10 (Molting protein mlt-10): (allele) WBPaper00036066
